# PRDM5 (PR/SET domain 5)

Organism: Homo sapiens
Source: ChEA3 tissue library, innate immunity
Content: genes co-expressed with the factor in samples of this tissue

Co-expressed genes (300):
CTD-2554C21.2, PROM2, KIF6, ZFP42, ZNF519, LCLAT1, IZUMO1, DDX25, C4BPB, ZNF483, PTPN3, ZNF233, EFCAB3, PDE11A, FGF13, TMC7, CYP27C1, KCNV1, TRPM3, CYP1A2, EFHC1, UNC80, TRAPPC3L, EFCAB12, TCF23,
CCDC169, LINC03042, PDE4C, RP11-307A17.2, GADL1, DENND2C, LRRTM4, KCNK3, GALR1, TSPAN10, ATP10B, MCF2L2, HTN1, ZNF471, SPATA6L, ZSCAN30, CA5B, A2ML1, ADGRF1, IYD, RDH16, C8orf34, FAM227A, SLC26A8, LINC02210,
CFAP221, MYCBPAP, WTIP, KLRD1, HYKK, EFCAB6, C4orf36, ZNF793, GRM6, CYB5R5, ORC4, NOS1, KCNE4, RIC3, ZNF829, KIR3DX1, TMEM182, ADGRD2, ZNF665, OR7D2, YWHAQP5, RASEF, EFCAB5, PKD1L2, MBD5,
WDR31, ZNF37BP, EFCAB11, C2orf81, TRPM6, ZNF716, CCDC122, MMS22L, OLA1P3, SPIRE2, GSTO2, BTNL9, GREB1, PCDHB11, CFAP69, FAM228B, CFAP92, TEX9, SLC2A11, SLC1A6, POTEC, TRPV3, RNFT2, FAM153CP, ACSBG1,
RP11-111M22.2, ZNF660, TYRO3, CCL28, TRMT9B, DNAH2, C12orf60, GTF2IRD2, HTN3, ZNF492, FBXO15, ARL17B, LHFPL5, STK31, FUT1, ARHGAP28, ZNF891, TPD52L1, CCDC180, UNC13C, ASB4, MTRFR, TAC4, WFDC1, ACOXL,
TMEM212, GNRHR2, FSIP2, SLC27A5, CFAP54, NXNL2, ZBTB8B, CYP3A5, RPAP2, RP11-124L9.2, TBC1D32, CCDC30, AMN1, C1QTNF6, ZNF493, MDM4, GNB5, KPNA5, RBFOX3, ANKRD36BP2, CFAP97D1, TOGARAM2, TMEM105, TPH2, DCDC1,
EYS, CDH7, ABO, CDKL5, MANSC1, SEC14L6, SLFN12L, FBXL2, ASB3, WDPCP, ZNF774, AP002962.1, RP11-526A4.1, RERG, MIXL1, CYP4F3, ERVW-1, PLXDC1, GPLD1, GSTT4, PTCHD1, HERC2P5, HERC2P8, RP11-58E21.1, OPRD1,
LINC02898, AC007040.11, TMEM116, ZNF826P, ZNF568, ZNF383, ADRA1A, ZDHHC15, SPINK9, GLIPR1L2, HOGA1, ZBTB8A, STK33, RP11-749H20.3, ADAM32, ODF2L, ZC3H11D, PUS7L, NPAP1, SLC9A4, ADH4, ZNF667, HSD17B2, POLN, GPALPP1,
POTEI, KCNG4, LCTL, KCNJ6, CSTPP1, ZNF426, RP11-313J2.1, KIAA2012, CCNB3P1, TRIM58, GCNT3, SEPTIN7P2, RP11-455G16.1, PGCKA1, EPPIN, ZNF429, RP1L1, CYP46A1, CNGB1, FAM221A, TCTN1, CA6, UPK1B, ZNF19, AOPEP,
SULT1B1, ZNF850, NOPCHAP1, MGAT4C, AARD, PLIN5, RP11-154D6.2, SIGLEC8, CFAP107, AP005901.1, ELAPOR1, PLPP2, RUFY2, EML6, SLC35A3, ZNF321P, RP11-15G8.1, METTL8, GPR137C, MIPOL1, TFAP4, CCDC90B, ZNF442, VWA5B1, RP11-308D16.2,
SACK1F, AC008072.1, CSPG4P12, DNASE1, TMEM45A, RP11-231P20.2, PCDH11Y, AL023875.1, FBXL18, AC079753.4, CROCCP3, ASTN2, KLK11, NCMAP, VSTM4, MOBP, GABPB2, RP1-296G17.3, GYG2P1, FRK, PGM5P2, MYLK3, SIM2, DSG3, CTD-2206N4.4,
CHRNB4, MYO15A, CTB-167G5.6, XRCC2, SLCO1A2, AACS, FAR2P1, TRAPPC2, TIGD1, TRIM59, TMPRSS4, CATSPERG, SERPINA10, IRAK1BP1, FLG2, FOXL2NB, TTLL9, RP11-583F2.1, SPTLC3, RP11-551L14.4, DMKN, DYNAP, DNAL1, GSG1, MEIOC
